Organism: Homo sapiens
Source: DoRothEA, low-confidence levels D and E
Confidence scale: A (highest, curated) to E (lowest, predicted from motifs or co-expression)

Confidence E, positive mode of regulation (522):
ABCA5, ABHD18, ABRAXAS1, ACADL, ACADSB, ACVR2A, ADGRA3, AGGF1, AGK, AGO4, AK9, AKAP9, ALG10B, ALKBH8, ANGEL2, ANK3, ANKRD12, ANKRD28, ANKRD49, AP1G1, AP5M1, APH1B, APPL2, AQR, ARFGEF2,
ARHGAP12, ARMCX5, ASB8, ASH2L, ATG14, ATG2B, ATMIN, ATOSA, ATP6V0A2, ATXN7L3B, AVL9, BBIP1, BCLAF3, BKGD, BOD1L1, BPTF, BRAP, BRCC3, BROX, BRWD3, C17orf75, C2CD5, C2orf15, C6orf89, C8orf44,
CARF, CASP8, CBR4, CCDC122, CCDC124, CCDC186, CCDC25, CCNC, CCT6B, CD46, CDC40, CDNF, CEP120, CEP192, CEP295, CEP63, CHD2, CHD8, CHD9, CHMP3, CIAO1, CIAO2B, CILK1, CIRBP, CIRSR,
CLK4, CLPX, COA5, COG1, COG3, COMMD2, COQ6, COQ7, COX11, CREBZF, CUL4A, CUL4B, CUL5, CYP2R1, DBT, DCAF16, DDHD2, DDX17, DDX19B, DDX42, DDX46, DDX59, DENND1B, DHX57, DMAC2L,
DMXL1, DNAJB14, DNAJC24, DOCK5, DOP1A, DPP8, DPY19L3, DUS4L, DYNC1LI2, EAPP, EDRF1, EFCAB5, ELAC1, ELMOD2, ENOSF1, EPC1, ERMAP, ERMARD, ERVW-1, ESCO1, ETAA1, EXOC1, FAM120B, FAM209A, FAM221A,
FAM76B, FANCD2, FANCM, FBXO25, FBXO38, FBXO9, FBXW2, FBXW8, FCHO2, FKTN, FNIP1, FRS2, FUBP3, G2E3, GCC2, GCLC, GGNBP2, GK5, GLE1, GLIPR1L1, GNPTAB, GOLGA1, GOLGB1, GOPC, GPALPP1,
GRIN3A, GSAP, GSK3B, GTF2IRD2, GTF2IRD2B, GTF3C2, GTF3C3, GTPBP10, HACL1, HDHD2, HEATR5B, HECTD1, HELQ, HGSNAT, HIF1AN, HLCS, HPS4, HSPA14, ICA1L, IFT70A, IFT74, IFT88, IMPACT, INO80D, INTS14,
IPO8, IRAK1BP1, IRAK4, IREB2, JMJD1C, KANSL2, KCTD18, KDM3B, KIF20B, KLHDC10, KLHDC2, KLHL27, KMT5B, KRIT1, KRR1, L2HGDH, LANCL1, LANCL2, LARP7, LEPROT, LMBRD2, LONP2, LRRC39, LTN1, LUC7L2,
LYPLAL1, LZTFL1, MAN1A2, MAP2K4, MAP3K2, MAPK8, MARCHF6, MARCHF8, MASP2, MBD4, MBTD1, MBTPS1, MCCC1, MED14, MED23, MEF2A, METTL14, MFN1, MFSD8, MIGA1, MKRN1, MON2, MPPE1, MRE11, MTIF2,
MTLN, MTMR1, MTMR10, MTMR4, MTX3, MYO6, MYSM1, N4BP1, N4BP2, NAE1, NBPF11, NBPF12, NBR1, NCOA2, NEMP2, NFX1, NHLRC3, NIT2, NKTR, NR2C2, NRDE2, NSD1, NSMAF, NSMCE4A, NT5DC1,
NUBPL, NUDT12, NUDT13, NUP107, NUP133, NUP214, NUP43, ORMDL1, PAN3, PATJ, PAXIP1, PBLD, PCBD2, PEX1, PEX11B, PFDN2, PGGT1B, PHF20L1, PHF7, PHOSPHO2, PIGB, PIGL, PIK3C3, PIK3R4, PIKFYVE,
PKN2, PMPCB, POLR2B, POLR3F, POT1, POU2F1, PPFIA1, PPIP5K2, PPP4R3B, PPWD1, PRKAA1, PRKAB2, PRPF40A, PSEN1, PSME3IP1, PSTK, PTER, PTPN4, PYROXD1, QRICH1, RAD17, RAD50, RAD54L2, RALGAPB, RANGAP1,
RASA1, RBBP4, RBIS, RBL2, RBM25, RBM26, RBM41, RBSN, RCAN3, RCOR3, RELCH, RFC1, RFC3, RFXAP, RIPK1, RMDN1, RMP64, RNASEH2B, RNF103, RNF115, RNF13, RNF141, RNF170, RNF32, RPRD1B,
RPRD2, RTF1, RTTN, SCAF8, SCYL3, SDCCAG8, SEC22C, SECISBP2, SECISBP2L, SENP6, SENP7, SEPSECS, SERPINH1, SETDB1, SF3B1, SFT2D2, SGPP2, SHLD2, SKIC3, SLC12A6, SLC25A36, SLC25A46, SLC30A9, SLC35A3, SLC35E3,
SLC46A3, SLC9A8, SLU7, SMAD4, SMARCAD1, SMARCE1, SMC3, SMIM19, SNX2, SOS2, SPDL1, SPG11, SREK1, SREK1IP1, SRSF11, SRSF8, SS18, STAM2, STX7, STXBP3, SYNRG, TAB3, TADA1, TAF2, TARBP1,
TASOR, TATDN3, TBCEL, TBP, TENT2, TEX10, TFDP2, THAP6, THOC2, THUMPD1, TIA1, TIRAP, TM2D1, TMBIM4, TMED4, TMED8, TMEM106B, TMEM128, TMEM168, TMEM192, TMEM209, TMEM220, TMEM237, TMEM62, TNKS,
TNRC6A, TOP2B, TOPBP1, TPP2, TPR, TRAPPC11, TRAPPC13, TRAPPC6B, TRAPPC8, TRIM13, TRIM33, TRIM39, TRIM66, TRMO, TSC1, TSN, TSNAX, TSSK4, TSTD2, TTC21B, TUBGCP3, TUBGCP5, TYW5, UBE4A, UBLCP1,
UBR2, UBXN4, UFL1, UNC50, UPF3A, USF3, USP16, USP19, USP24, USP3, USP33, USP48, USP8, VAMP4, VIRMA, VPS13A, VPS29, VPS36, VPS39, VPS4B, VPS50, VPS52, VPS54, WASHC2C, WASHC4,
WDR11, XPC, XPO4, XRN1, YIPF4, YLPM1, YTHDC2, ZBTB14, ZBTB18, ZBTB24, ZBTB40, ZBTB44, ZC3H8, ZCCHC4, ZDHHC6, ZFP3, ZFYVE26, ZKSCAN2, ZKSCAN8, ZMYM4, ZNF107, ZNF148, ZNF180, ZNF197, ZNF224,
ZNF226, ZNF26, ZNF268, ZNF292, ZNF33B, ZNF350, ZNF37A, ZNF383, ZNF396, ZNF429, ZNF43, ZNF432, ZNF439, ZNF441, ZNF449, ZNF45, ZNF507, ZNF530, ZNF552, ZNF554, ZNF566, ZNF587, ZNF587B, ZNF596, ZNF606,
ZNF611, ZNF641, ZNF655, ZNF662, ZNF7, ZNF700, ZNF701, ZNF711, ZNF717, ZNF736, ZNF740, ZNF75A, ZNF75D, ZNF85, ZNG1A, ZNG1C, ZSCAN12, ZSCAN25, ZSCAN29, ZSWIM5, ZXDC, ZZZ3

Transcription factor: ZNF33A (zinc finger protein 33A)
